Preribosome, Large Subunit Precursor (GO:0030687)
Homo sapiens, Enrichr library GO Cellular Component 2026

Set type: genes annotated to a Gene Ontology cellular component
Resource: http://www.geneontology.org/

Genes (16):
BOP1, EBNA1BP2, FTSJ3, MAK16, MRTO4, NIP7, NOC2L, NSA2, PES1, PPAN, RPF1, RRP15, RRS1, WDR12, WDR74, ZNF622
